# hand epithelium

Organism: Mus musculus
Source: Alliance of Genome Resources curated wild-type expression
Aspect: anatomical structure

Genes expressed here (28):
- Gas1 (growth arrest specific 1): (TS20, knock-in reporter) PMID:36265686
- Sost (sclerostin): (TS20, knock-in reporter) PMID:23994639; (TS21, knock-in reporter) PMID:23994639
- Cdkn1a (cyclin dependent kinase inhibitor 1A): (TS20, immunohistochemistry) PMID:33575260
- Akr1a1 (aldo-keto reductase family 1, member A1): (TS21, RNA in situ) PMID:10842086; (TS20, RNA in situ) PMID:10842086
- Dkk1 (dickkopf WNT signaling pathway inhibitor 1): (TS21, RNA in situ) PMID:19185060
- Prdm1 (PR domain containing 1, with ZNF domain): (TS20, RNA in situ) PMID:18039967
- Ptch1 (patched 1): (TS20, knock-in reporter) PMID:25448692
- Gja1 (gap junction protein, alpha 1): (TS20, RNA in situ) PMID:9438343
- Rarb (retinoic acid receptor, beta): (TS21, immunohistochemistry) PMID:9240560
- Bambi (BMP and activin membrane-bound inhibitor): (TS21, RNA in situ) PMID:11165491; (TS20, RNA in situ) PMID:11165491
- Sp6 (trans-acting transcription factor 6): (TS20, RNA in situ) PMID:14551215
- Rspo2 (R-spondin 2): (TS21, knock-in reporter) PMID:18067586
- Wnt5a (WNT family member 5A): (TS21, RNA in situ) PMID:19185060; (TS20, RNA in situ) PMID:19185060
- Rara (retinoic acid receptor, alpha): (TS21, immunohistochemistry) PMID:9240560
- Sall1 (spalt like transcription factor 1): (TS20, RNA in situ) PMID:11404093
- Wnt4 (WNT family member 4): (TS20, RNA in situ) PMID:19185060
- Rarg (retinoic acid receptor, gamma): (TS21, immunohistochemistry) PMID:9240560
- Ptch2 (patched 2): (TS20, knock-in reporter) PMID:25448692
- Dach1 (dachshund family transcription factor 1): (TS20, immunohistochemistry) PMID:11543628
- Sufu (SUFU negative regulator of hedgehog signaling): (TS20, RNA in situ) PMID:10920228
- Ntn1 (netrin 1): (TS20, RNA in situ) PMID:12351186
- Cyp26a1 (cytochrome P450, family 26, subfamily a, polypeptide 1): (TS20, RNA in situ) PMID:11744378
- Wnt6 (WNT family member 6): (TS20, RNA in situ) PMID:19185060; (TS21, RNA in situ) PMID:19185060
- Fgf8 (fibroblast growth factor 8): (TS20, RNA in situ) PMID:11476582; (TS20, RNA in situ) PMID:18039967; 3 more
- Tbx3 (T-box 3): (TS20, RNA in situ) PMID:8853987; (TS20, RNA in situ) PMID:23633963; 1 more
- Nos3 (nitric oxide synthase 3, endothelial cell): (TS21, immunohistochemistry) PMID:18556578
- Grk2 (G protein-coupled receptor kinase 2): (TS20, RNA in situ) PMID:11044616
- Cdkn2a (cyclin dependent kinase inhibitor 2A): (TS20, immunohistochemistry) PMID:33575260

Further genes annotated to more specific terms (5):
- Fgf20 (fibroblast growth factor 20)
- Krt14 (keratin 14)
- Mkks (McKusick-Kaufman syndrome)
- Msx1 (msh homeobox 1)
- Pkd2 (polycystin 2, transient receptor potential cation channel)

Identifier: EMAPA:32630
Parent terms: is a forelimb epithelium; part of hand
Child terms with annotated genes: forelimb digit epithelium (8); forelimb interdigital region epithelium (2)
